# response to cytokine

Organism: Sus scrofa
Source: Gene Ontology annotations
Aspect: biological process
Further genes annotated only to more specific terms: 418
Evidence codes: IBA biological aspect of ancestor; IEA electronic annotation; IEP expression pattern

Any process that results in a change in state or activity of a cell or an organism (in terms of movement, secretion, enzyme production, gene expression, etc.) as a result of a cytokine stimulus.

Genes annotated directly (2):
- ITIH4 (inter-alpha-trypsin inhibitor heavy chain 4): involved in, IEP PMID:10712621; IEA
- MAPKAPK2 (MAPK activated protein kinase 2): involved in, IBA; IEA

Genes annotated directly: involved in, IBA (10):
- K7GLG1
- LOC110261265 (metalloproteinase inhibitor 1-like)
- REL (REL proto-oncogene, NF-kB subunit)
- RELA (RELA proto-oncogene, NF-kB subunit)
- RELB (RELB proto-oncogene, NF-kB subunit)
- SELE (selectin E)
- SELP (selectin P)
- TIMP1 (TIMP metallopeptidase inhibitor 1)
- TIMP3 (TIMP metallopeptidase inhibitor 3)
- TIMP4 (TIMP metallopeptidase inhibitor 4)

Genes annotated directly: involved in, IEA (13):
- CXCL16 (C-X-C motif chemokine ligand 16)
- IL6ST (interleukin 6 cytokine family signal transducer)
- IKBKE (inhibitor of nuclear factor kappa B kinase subunit epsilon)
- CD274 (CD274 molecule)
- IL12RB2 (interleukin 12 receptor subunit beta 2)
- PML (PML nuclear body scaffold)
- SRF (serum response factor)
- OSMR (oncostatin M receptor)
- TMEM102 (transmembrane protein 102)
- LIFR (LIF receptor subunit alpha)
- NFKBIZ (NFKB inhibitor zeta)
- MAPKAPK3 (MAPK activated protein kinase 3)
- CITED1 (Cbp/p300 interacting transactivator with Glu/Asp rich carboxy-terminal domain 1)

Identifier: GO:0034097
Synonyms: response to cytokine stimulus
Parent terms: is a response to peptide
Child terms with annotated genes: response to type I interferon (46); response to type II interferon (50); response to type III interferon (4); response to tumor necrosis factor (83); response to interferon-alpha (15); response to interferon-beta (23); response to interleukin-13 (7); response to macrophage colony-stimulating factor (5); response to interleukin-3 (2); response to erythropoietin (5); response to stem cell factor (2); response to interleukin-1 (46); response to interleukin-2 (8); response to interleukin-4 (13); response to interleukin-12 (8); response to interleukin-15 (7); response to interleukin-18 (6); response to interleukin-6 (21); response to interleukin-9 (7); response to interleukin-11 (2); cellular response to cytokine stimulus (394); response to granulocyte macrophage colony-stimulating factor (5); response to interleukin-17 (14); response to interleukin-8 (3); response to interleukin-7 (6); response to leukemia inhibitory factor (9); response to chemokine (61)
